B cell receptor complex
Gallus gallus, Gene Ontology annotations

An immunoglobulin complex that is present in the plasma membrane of B cells and that in its canonical form is composed of two identical immunoglobulin heavy chains and two identical immunoglobulin light chains and a signaling subunit, a heterodimer of the Ig-alpha and Ig-beta proteins.

Identifier: GO:0019815
Synonyms: B lymphocyte receptor complex; B-cell receptor complex; B-lymphocyte receptor complex; BCR complex; immunoglobulin complex, membrane bound
Parent terms: is a immunoglobulin complex; is a plasma membrane signaling receptor complex
Child terms with annotated genes: IgM B cell receptor complex (1)
Aspect: cellular component
Evidence codes: IBA biological aspect of ancestor; IEA electronic annotation

Genes annotated directly (1):
- CD79B (CD79b molecule): part of, IBA; IEA
